Allograft rejection
Homo sapiens, miEAA, KEGG mature

microRNAs (375):
hsa-let-7c-5p, hsa-let-7e-5p, hsa-let-7i-5p, hsa-miR-103b, hsa-miR-106a-5p, hsa-miR-106b-5p, hsa-miR-10a-5p, hsa-miR-10b-3p, hsa-miR-10b-5p, hsa-miR-122-5p, hsa-miR-1224-5p, hsa-miR-1237-3p, hsa-miR-124-3p, hsa-miR-124-5p, hsa-miR-1248, hsa-miR-1249-5p, hsa-miR-1250-3p, hsa-miR-1253, hsa-miR-125a-5p, hsa-miR-125b-5p, hsa-miR-1260a, hsa-miR-1260b, hsa-miR-1275, hsa-miR-128-3p, hsa-miR-1299,
hsa-miR-1301-3p, hsa-miR-1304-5p, hsa-miR-1306-5p, hsa-miR-130a-3p, hsa-miR-130b-5p, hsa-miR-133b, hsa-miR-136-5p, hsa-miR-139-3p, hsa-miR-141-5p, hsa-miR-143-3p, hsa-miR-143-5p, hsa-miR-145-5p, hsa-miR-146a-3p, hsa-miR-146a-5p, hsa-miR-148a-3p, hsa-miR-148a-5p, hsa-miR-148b-3p, hsa-miR-149-3p, hsa-miR-149-5p, hsa-miR-152-3p, hsa-miR-152-5p, hsa-miR-153-5p, hsa-miR-155-5p, hsa-miR-1587, hsa-miR-15a-5p,
hsa-miR-15b-5p, hsa-miR-16-5p, hsa-miR-17-5p, hsa-miR-181a-5p, hsa-miR-181c-5p, hsa-miR-183-5p, hsa-miR-186-3p, hsa-miR-187-3p, hsa-miR-188-3p, hsa-miR-18a-5p, hsa-miR-1914-3p, hsa-miR-194-5p, hsa-miR-196b-5p, hsa-miR-199a-3p, hsa-miR-199b-3p, hsa-miR-19a-3p, hsa-miR-19b-3p, hsa-miR-203a-3p, hsa-miR-204-5p, hsa-miR-20a-5p, hsa-miR-20b-5p, hsa-miR-21-3p, hsa-miR-21-5p, hsa-miR-211-5p, hsa-miR-2110,
hsa-miR-216a-3p, hsa-miR-218-5p, hsa-miR-22-5p, hsa-miR-222-5p, hsa-miR-224-5p, hsa-miR-23a-3p, hsa-miR-24-3p, hsa-miR-2467-5p, hsa-miR-25-3p, hsa-miR-26b-5p, hsa-miR-27a-3p, hsa-miR-27b-3p, hsa-miR-296-3p, hsa-miR-29b-3p, hsa-miR-301a-5p, hsa-miR-301b-5p, hsa-miR-302a-3p, hsa-miR-302b-3p, hsa-miR-302c-3p, hsa-miR-302d-3p, hsa-miR-302e, hsa-miR-30a-3p, hsa-miR-30d-3p, hsa-miR-30e-3p, hsa-miR-3129-5p,
hsa-miR-3135b, hsa-miR-3144-5p, hsa-miR-3148, hsa-miR-3151-5p, hsa-miR-3152-3p, hsa-miR-3156-3p, hsa-miR-3156-5p, hsa-miR-3175, hsa-miR-3183, hsa-miR-3184-5p, hsa-miR-3191-3p, hsa-miR-3191-5p, hsa-miR-32-5p, hsa-miR-320a-3p, hsa-miR-324-3p, hsa-miR-326, hsa-miR-329-3p, hsa-miR-330-5p, hsa-miR-335-3p, hsa-miR-335-5p, hsa-miR-339-5p, hsa-miR-340-5p, hsa-miR-345-5p, hsa-miR-34a-5p, hsa-miR-3614-3p,
hsa-miR-362-3p, hsa-miR-3620-3p, hsa-miR-3620-5p, hsa-miR-363-3p, hsa-miR-3652, hsa-miR-3662, hsa-miR-3664-5p, hsa-miR-367-3p, hsa-miR-3672, hsa-miR-3681-3p, hsa-miR-3691-5p, hsa-miR-372-3p, hsa-miR-373-3p, hsa-miR-376b-5p, hsa-miR-376c-5p, hsa-miR-3915, hsa-miR-3921, hsa-miR-3928-3p, hsa-miR-3941, hsa-miR-3978, hsa-miR-409-3p, hsa-miR-423-3p, hsa-miR-423-5p, hsa-miR-4251, hsa-miR-4252,
hsa-miR-4263, hsa-miR-4279, hsa-miR-4284, hsa-miR-4287, hsa-miR-429, hsa-miR-4301, hsa-miR-4302, hsa-miR-4325, hsa-miR-4329, hsa-miR-4430, hsa-miR-4434, hsa-miR-4447, hsa-miR-4455, hsa-miR-4472, hsa-miR-4492, hsa-miR-4493, hsa-miR-4496, hsa-miR-4498, hsa-miR-4499, hsa-miR-450a-2-3p, hsa-miR-4510, hsa-miR-4511, hsa-miR-4513, hsa-miR-4516, hsa-miR-452-5p,
hsa-miR-4522, hsa-miR-4524a-3p, hsa-miR-4525, hsa-miR-4531, hsa-miR-4534, hsa-miR-454-5p, hsa-miR-455-3p, hsa-miR-4645-5p, hsa-miR-4652-5p, hsa-miR-4653-5p, hsa-miR-4656, hsa-miR-4660, hsa-miR-4665-5p, hsa-miR-4670-3p, hsa-miR-4673, hsa-miR-4675, hsa-miR-4685-3p, hsa-miR-4689, hsa-miR-4691-5p, hsa-miR-4697-3p, hsa-miR-4705, hsa-miR-4723-3p, hsa-miR-4723-5p, hsa-miR-4728-5p, hsa-miR-4731-5p,
hsa-miR-4741, hsa-miR-4752, hsa-miR-4753-3p, hsa-miR-4755-5p, hsa-miR-4756-3p, hsa-miR-4768-5p, hsa-miR-4772-3p, hsa-miR-484, hsa-miR-485-3p, hsa-miR-486-5p, hsa-miR-491-5p, hsa-miR-495-5p, hsa-miR-496, hsa-miR-497-3p, hsa-miR-5001-5p, hsa-miR-5006-3p, hsa-miR-500b-3p, hsa-miR-5010-5p, hsa-miR-502-5p, hsa-miR-503-3p, hsa-miR-503-5p, hsa-miR-504-3p, hsa-miR-504-5p, hsa-miR-5047, hsa-miR-5089-5p,
hsa-miR-509-3p, hsa-miR-512-3p, hsa-miR-513b-3p, hsa-miR-518c-5p, hsa-miR-5194, hsa-miR-5195-5p, hsa-miR-519d-3p, hsa-miR-519d-5p, hsa-miR-520a-3p, hsa-miR-520b-3p, hsa-miR-520c-3p, hsa-miR-520d-3p, hsa-miR-520e-3p, hsa-miR-520g-3p, hsa-miR-520h, hsa-miR-526b-3p, hsa-miR-539-3p, hsa-miR-541-3p, hsa-miR-542-5p, hsa-miR-548ao-5p, hsa-miR-548ax, hsa-miR-548c-3p, hsa-miR-5582-5p, hsa-miR-5584-3p, hsa-miR-5584-5p,
hsa-miR-5586-3p, hsa-miR-5589-5p, hsa-miR-5681a, hsa-miR-5692a, hsa-miR-5696, hsa-miR-5698, hsa-miR-5703, hsa-miR-574-5p, hsa-miR-576-5p, hsa-miR-579-3p, hsa-miR-589-5p, hsa-miR-593-3p, hsa-miR-603, hsa-miR-604, hsa-miR-605-3p, hsa-miR-6077, hsa-miR-6124, hsa-miR-6126, hsa-miR-6127, hsa-miR-6128, hsa-miR-6129, hsa-miR-6130, hsa-miR-6133, hsa-miR-615-3p, hsa-miR-616-3p,
hsa-miR-619-5p, hsa-miR-623, hsa-miR-625-5p, hsa-miR-626, hsa-miR-627-3p, hsa-miR-628-5p, hsa-miR-637, hsa-miR-647, hsa-miR-6506-5p, hsa-miR-6511a-3p, hsa-miR-6511b-3p, hsa-miR-654-5p, hsa-miR-664b-3p, hsa-miR-6732-5p, hsa-miR-6733-3p, hsa-miR-6734-5p, hsa-miR-6738-5p, hsa-miR-6742-5p, hsa-miR-6750-5p, hsa-miR-6753-3p, hsa-miR-6756-5p, hsa-miR-6761-5p, hsa-miR-6762-3p, hsa-miR-6764-3p, hsa-miR-6766-5p,
hsa-miR-6768-5p, hsa-miR-6769b-3p, hsa-miR-6770-5p, hsa-miR-6773-3p, hsa-miR-6777-3p, hsa-miR-6777-5p, hsa-miR-6785-5p, hsa-miR-6792-3p, hsa-miR-6796-5p, hsa-miR-6797-5p, hsa-miR-6798-3p, hsa-miR-6800-3p, hsa-miR-6807-5p, hsa-miR-6809-3p, hsa-miR-6810-5p, hsa-miR-6817-3p, hsa-miR-6818-3p, hsa-miR-6822-5p, hsa-miR-6824-3p, hsa-miR-6825-5p, hsa-miR-6829-5p, hsa-miR-6832-3p, hsa-miR-6833-3p, hsa-miR-6842-3p, hsa-miR-6845-3p,
hsa-miR-6846-3p, hsa-miR-6854-5p, hsa-miR-6855-3p, hsa-miR-6857-5p, hsa-miR-6858-5p, hsa-miR-6859-3p, hsa-miR-6864-3p, hsa-miR-6867-5p, hsa-miR-6868-3p, hsa-miR-6869-5p, hsa-miR-6870-5p, hsa-miR-6873-3p, hsa-miR-6875-3p, hsa-miR-6876-3p, hsa-miR-6879-3p, hsa-miR-6883-5p, hsa-miR-6889-5p, hsa-miR-6895-3p, hsa-miR-7107-3p, hsa-miR-7110-3p, hsa-miR-7111-5p, hsa-miR-7114-5p, hsa-miR-7156-3p, hsa-miR-7160-5p, hsa-miR-762,
hsa-miR-767-5p, hsa-miR-7703, hsa-miR-7704, hsa-miR-7844-5p, hsa-miR-7849-3p, hsa-miR-8055, hsa-miR-8056, hsa-miR-8060, hsa-miR-8063, hsa-miR-8081, hsa-miR-8082, hsa-miR-8089, hsa-miR-8485, hsa-miR-873-3p, hsa-miR-875-3p, hsa-miR-888-3p, hsa-miR-9-5p, hsa-miR-92a-1-5p, hsa-miR-92a-2-5p, hsa-miR-92a-3p, hsa-miR-92b-3p, hsa-miR-93-5p, hsa-miR-936, hsa-miR-9500, hsa-miR-98-5p
